# Epen_73, allen brain

Organism: Homo sapiens
Source: Human Reference Atlas ASCT+B tables
Organ: allen brain
References: Siletti, Kimberly et al. 2022. "Transcriptomic diversity of cell types across the adult human brain." bioRxiv. https://doi.org/10.1101/2022.10.12.511898; https://doi.org/10.1101/2022.10.12.511898

Gene markers (3):
AC007682.1, AC018717.1, RP11-624A4.2

Located in: gray matter of forebrain
